Organism: Gallus gallus
Source: miEAA, miRBase Seed family mature

microRNAs (2):
- gga-miR-1789
- gga-miR-6652-5p

microRNA set: GGGUGUA
